Pathway: Procaine Action Pathway
Species: Homo sapiens
Database: PathWhiz, Enrichment Map gene sets
Identifier: PW000408

Genes (30):
HTR1A, CHRNA4, ATP1A2, PCSK2, GRIN2A, SLC6A3, ATP1A3, CACNB1, SLC6A2, GRIN3A, ATP1B2, ATP1B4, ATP1A1, GRIN1, SCN1B, ADRA1A, OPRM1, ATP1B1, ATP1A4, DRD1, CACNA2D2, SLC6A4, KCND2, CACNA1A, FXYD2,
ATP1B3, POMC, SCN10A, KCNIP2, CHRNB2
